# Tp53 (transformation related protein 53) (part 3 of 4)

Organism: Mus musculus
Source: UniBind robust binding sites
Method: ChIP-seq peaks with a well-placed motif match, within 1000 bases of a transcription start site; from most of the collection's experiments

Genes with a site, most supported first, continued:
Katna1, Ust, Rab32, Fbxo30, ENSMUSG00000097007, Gm48666, Utrn, B230208H11Rik, Plagl1, ENSMUSG00000098635, Gm46188, Gm47770, Heca, Nhsl1, Map3k5, Mtfr2, Rps2-ps3, Myb, ENSMUSG00000110967, ENSMUSG00000097107, ENSMUSG00000097705, ENSMUSG00000097352, Gm40614, Ccn2, ENSMUSG00000087400,
L3mbtl3, Arhgap18, Ptprk, Echdc1, ENSMUSG00000110830, Rspo3, Gm48159, Gm46197, Cenpw, Trmt11, Hddc2, Tpd52l1, Gm47693, Nkain2, Zup1, Rwdd1, Gm48045, Calhm5, Frk, ENSMUSG00000046463, Fam229b, Slc60a2a, Gtf3c6, ENSMUSG00000065870, Snord3a,
Amd1, Slc22a16, Wasf1, Cdc40, Gpr6, Fig4, Ak9, Gm18986, Zbtb24, Mical1, ENSMUSG00000090708, Foxo3, Afg1l, Ostm1, ENSMUSG00000086428, Pdss2, Mtres1, Qrsl1, Gm48066, Gm35430, Gm49339, Lilrb4b, Dcbld1, Nus1, Asf1a,
Mcm9, Tbc1d32, Pkib, Duxf4, Septin10, Sowahc, Gm53043, Micu1, Unc5b, Sgpl1, Adamts14, Nodal, Lrrc20, D830039M14Rik, Gm47595, Aifm2, Dna2, Lrrtm3, Gm31763, Reep3, Gm49454, Egr2, ENSMUSG00000112619, 4930543I11Rik, Rtkn2,
Arid5b, Gm33035, A930033H14Rik, Cdk1, ENSMUSG00000037747, Tfam, Ube2d1, Gnaz, Rab36, Gm46234, Ddt, Prmt2, Lss, ENSMUSG00000085468, Gm48276, Sumo3, Gm49325, Trpm2, Pwp2, Trappc10, Agpat3, Gm47992, Rrp1, Cstb, Hacl2,
Syde1, ENSMUSG00000112021, Tpgs1, Bsg, Gm25794, Hcn2, Rnf126, Ptbp1, E130317F20Rik, Plppr3, Arid3a, Cnn2, Stk11, Midn, Cirbp, Efna2, Ndufs7, Adamtsl5, Tcf3, Abhd17a, Gm29093, Adat3, Scamp4, Btbd2, Dot1l,
Gng7, Zbtb7a, Pias4, Eef2, Dapk3, ENSMUSG00000053603, Mrpl54, Dohh, Gm16104, Gna11, BC025920, Sirt6, Ankrd24, Zfp873, Tdg, Hcfc2, Gm47073, Eid3, Chst11, Gm47170, Nuak1, Gm47962, Ckap4, Tcp11l2, Polr3b,
ENSMUSG00000097309, ENSMUSG00000089451, Fhl4, Tmem263, ENSMUSG00000112479, Syn3, ENSMUSG00000112115, Gm48461, Gm48463, Gm48464, Hsp90b1, Ttc41, ENSMUSG00000092686, Gm48195, Nup37, Parpbp, Washc3, Arl1, Gm4925, Bltp3b, Tmpo, Cfap54, Mir7688, Amdhd1, Ccdc38,
Usp44, Metap2, Ndufa12, 2310039L15Rik, Mrpl42, Nudt4, ENSMUSG00000112289, Eea1, Gm33782, Btg1, Mir3966, Atp2b1, Gm48884, Dusp6, Kitl, Slc6a15, Tmtc2, Gm15663, Zdhhc17, ENSMUSG00000112246, Nap1l1, Phlda1, Gm30262, Atxn7l3b, ENSMUSG00000097185,
Thap2, Zfc3h1, Tspan8, Gm26495, Cnot2, Gm31593, Slc35e3, Nup107, Rap1b, ENSMUSG00000112711, Saxo6, Gm47480, Grip1os3, Irak3, 1700006J14Rik, Hmga2, ENSMUSG00000112716, Msrb3, ENSMUSG00000086522, Tbk1, Rxylt1, Gm47582, Ctdsp2, Avil, Dtx3,
F420014N23Rik, Pip4k2c, Kif5a, Arhgap9, Coxfa4l2, Nxph4, ENSMUSG00000087163, Atp5f1b, ENSMUSG00000111947, Snord59a, Baz2a, Rbms2, Gls2, Gm52965, Apof, Stat2, Pan2, Cs, Coq10a, Smarcc2, Mir8105, Myl6, Myl6b, Rps26, Rab5b,
Cdk2, Dgka, Tmem198b, Dnajc14, Gm31793, Gm12735, Drg1, Gm11944, Gm12592, Rnf185, 8430429K09Rik, Smtn, Morc2a, Tug1, 4921536K21Rik, Dusp18, Slc35e4, Pes1, Gal3st1, Rnf215, Sf3a1, Ccdc157, Tbc1d10a, Castor1, Mtmr3,
Ascc2, Zmat5, Uqcr10, Ap1b1, Mrps24, Dbnl, Zmiz2, Ccm2, Gm24000, Igfbp3, Gm11987, Tns3, Fignl1, Fbxo48, Eldr, Pno1, Dnaaf10, C1d, Slc1a4, Gm12034, Sertad2, ENSMUSG00000096061, Wdpcp, Mdh1, Otx1,
Gm12050, ENSMUSG00000085803, Gm12055, B3gnt2, ENSMUSG00000092626, Commd1, Commd1b, Cct4, Gm24398, Xpo1, Pus10, Pex13, Rel, ENSMUSG00000104783, Gm12066, Gm12065, Fancl, ENSMUSG00000088438, Gm12092, Rtn4, Sptbn1, Gm8098, Psme4, Bod1, Rhbdf1,
Mpg, Ubtd2, Stk10, Gm8192, Gm12118, Dock2, Wwc1, Slu7, Lsm11, Thg1l, Cyfip2, Snord96a, Irgm1, Or2y1, Cnot6, Tbc1d9b, Mrnip, Sqstm1, Rufy1, Or1ad1, Col23a1, Hnrnpab, N4bp3, D930048N14Rik, Tcf7,
Hspa4, Gm11188, Gm12212, Slc22a4, Pdlim4, Csf2, Acsl6, Anxa6, Slc36a1, Sparc, Atox1, G3bp1, Mfap3, Fam114a2, ENSMUSG00000065806, Sap30l, 2010001A14Rik, Gm12247, Gemin5, Zfp672, Or2t43, Or5af2, 2810021J22Rik, Trim17, H2ac25,
H2bc26, ENSMUSG00000106175, Guk1, Wnt3a, Snap47, Jmjd4, Nlrp3, Srebf1, Drg2, Llgl1, Flii, Top3a, Smcr8, Dhrs7b, Tmem11, Natd1, Map2k3os, Map2k3, Rps13-ps5, Ulk2, Adora2b, Zswim7, Ttc19, Cenpv, Ubb,
ENSMUSG00000087120, Snord49b, Snord49a, 2410006H16Rik, Lrrc75a, Mmgt2, Zfp287, Trim16, Tvp23b, Hs3st3a1, Zkscan6, Tmem220, Adprm, Sco1, Gas7, Usp43, ENSMUSG00000055134, Ntn1, Pik3r5, Myh10, Slc25a35, Rangrf, Borcs6, ENSMUSG00000072809, Vamp2,
Hes7, 9130213A22Rik, Cntrob, Trappc1, Gm12309, Eif4a1, Senp3, Tnfsf13os, Tnfsf13, Zbtb4, Plscr3, Kctd11, Mir6924, 2810408A11Rik, Neurl4, Ybx2, Slc2a4, Ctdnep1, Elp5, ENSMUSG00000105100, Phf23, Slc16a13, Rnasek, Gm21988, Alox12,
Arrb2, Camta2, Kif1c, Inca1, Zfp3, Rpl23a-ps2, Rpain, Nup88, Dhx33, Nlrp1a, Nlrp1b, Med31, 4930563E22Rik, Smtnl2, Spns2, Ankfy1, Camkk1, 4732414G09Rik, Ncbp3, Ctns, Shpk, Mettl16, Hic1, 1700016P03Rik, Ovca2,
Rtn4rl1, Prpf8, Rilp, Slc43a2, ENSMUSG00000109715, Pitpna, Myo1c, Crk, Ywhae, Gm16075, Tlcd3a, Gosr1, Tmigd1, Blmh, ENSMUSG00000102038, Ssh2, Ankrd13b, Git1, Abhd15, Taok1, Dhrs13, Dhrs13os, Eral1, Fam222b, Mir7653,
Bltp2, Pigs, Unc119, Gm11195, Poldip2, Vma12, Lgals9, Ksr1, ENSMUSG00000055072, Nf1, ENSMUSG00000070354, Evi2a, ENSMUSG00000084969, Mir193a, Tefm, Rhbdl3, Cdk5r1, Asic2, Ccl2, Ccl8, Lig3, Gm11423, Rffl, Slfn5, Slfn8,
Pex12, Ap2b1, Rpl9-ps1, Wfdc17, Heatr6, Dusp14, Znhit3, Usp32, Chct1, Appbp2, Appbp2os, Bcas3, Brip1, Brip1os, Med13, Tubd1, Rps6kb1, Gm11478, Dhx40, Ypel2, Ska2, Trim37, Gm11491, Ppm1e, Rad51c,
Tex14, ENSMUSG00000098641, ENSMUSG00000104896, Mir142b, Mir142, ENSMUSG00000018378, Scpep1os, Coil, Trim25, Pctp, Mmd, Cox11, Stxbp4, Utp18, Mbtd1, Mycbpap, Rsad1, Acsf2, Mrpl27, Eme1, Col1a1, Pdk2, Slc35b1, Gm29477, Nxph3,
Zfp652, Zfp652os, Phospho1, Gngt2, Atp5mc1, Hoxb13, Hoxb6, ENSMUSG00000075589, Gm11537, Snx11, Cdk5rap3, D030028A08Rik, Sp6, Osbpl7, Gm11574, Tbkbp1, Arhgap23, Mllt6, Pcgf2, Cwc25, Lasp1, B230217C12Rik, Fbxo47, Gm11630, Cacnb1,
Gm11629, Fbxl20, Med1, Gm20644, Stard3, 1700003D09Rik, Erbb2, Mien1, Gm12352, Med24, Nr1d1, Msl1, Gm12359, Casc3, ENSMUSG00000064491, Top2a, Krtap4-2, Krtap4-25, Gm52966, Krt19, Krt16, ENSMUSG00000086163, ENSMUSG00000087265, P3h4, Klhl11,
Acly, Odad4, Dnajc7, Nkiras2, Dhx58, Kat2a, Rab5c, Stat5b, Stat5a, Cavin1, Naglu, Coasy, Mlx, Psmc3ip, Plekhh3, Coa3, Cntd1, Psme3, Rundc1, Gm27029, Ptges3l, Nbr1, Ccdc200, ENSMUSG00000065944, Arl4d,
Dhx8, Mpp2, Lsm12, Hdac5, Mir8101, Atxn7l3, Slc25a39, Gm11627, Ccdc43, Hexim1, Fmnl1, Map3k14, ENSMUSG00000078635, Gm8738, Arf2, Mapt, Cdc27, Myl4, Mettl2, Taco1, ENSMUSG00000085255, Map3k3, Ftsj3, Psmc5, Polg2,
Ddx5, ENSMUSG00000099125, ENSMUSG00000083356, Bptf, Gm11714, Cacng1, Prkca, Cep112, Axin2, ENSMUSG00000099630, ENSMUSG00000045065, Amz2, Abca5, ENSMUSG00000085985, Sox9, 4732490B19Rik, Mtnap1, Vcf1, 1700092K14Rik, Ttyh2, Gprc5c, Btf3-ps13, Cd300lb, Cd300ld3, Nherf1,
Cdr2l, Mrpl58, Kctd2, Atp5pd, Armc7, Nt5c, Jpt1, Nup85, Gga3, Mrps7, Grb2, Caskin2, Llgl2, Recql5, Sap30bp, Itgb4, Galk1, Wbp2, Trim65, Acox1, Ten1, Galr2, Sphk1, Sphkos, Mxra7,
Jmjd6, Mettl23, Sec14l1, ENSMUSG00000054418, Tmc8, Gm11724, Syngr2, Gm20708, Afmid, Tk1, Socs3, Dnah17, Usp36, Timp2, Cant1, Engase, Cbx2, Gaa, Sgsh, Slc26a11, Mir1932, Rptor, Gm11761, Chmp6, Baiap2,
Gm11767, Aatk, ENSMUSG00000093075, Tepsin, Ndufaf8, 0610009L18Rik, Actg1, Mir6935, Faap100, Nploc4, Mrpl12, ENSMUSG00000086929, Gm17178, Cenpx, Lrrc45, Rac3, Gps1, Rfng, Fasn, Csnk1d, Tex19.1, Ogfod3, Hexd, Foxk2, Wdr45b,
Fn3krp, Tbcd, Qtgal, Metrnl, Gm9077, Kif3c, Dtnb, Dnmt3aos, Cenpo, Ptrhd1, Ncoa1, Sf3b6, Ubxn2a, Atad2b, Apob, Ldah, 5033421B08Rik, Pum2, ENSMUSG00000096940, Ddx1, Lratd1, Lpin1, Pdia6, Nol10, ENSMUSG00000114024,
Gm49326, Gm9229, 5730507C01Rik, Gm48398, ENSMUSG00000113570, Gm49957, Rrm2, Kidins220, ENSMUSG00000113774, Gm47705, ENSMUSG00000113745, Cmpk2, Sox11, Tmem18, Sh3yl1, Acp1, Gm25408, Lamb1, Slc26a4, Gm48524, Dus4l, Cog5, Gm33308, Atxn7l1, F730043M19Rik,
Polr1f, Snx13, ENSMUSG00000114090, Ankmy2, Gm47868, Dock4, Zfp277, Immp2l, Dnajb9, Mir5627, Gm33680, Foxg1, Gm43517, Scfd1, Coch, Ap4s1, Heatr5a, Dtd2, Nubpl, Arhgap5, ENSMUSG00000064489, Ralgapa1, ENSMUSG00000046747, ENSMUSG00000092949, Pax9,
Mipol1, Prps1l3, Sec23a, Pnn, Mia2, ENSMUSG00000058933, Klhl28, Togaram1, Gm47490, Rps29, ENSMUSG00000099021, ENSMUSG00000105788, ENSMUSG00000106279, Pole2, Gm47545, Nemf, Vcpkmt, L2hgdh, Dmac2l, Atl1, Map4k5, Sav1, Nin, ENSMUSG00000114005, Frmd6,
ENSMUSG00000113900, Arid4a, 3110056K07Rik, Tomm20l, Timm9, Daam1, Pcnx4, 4930447C04Rik, Gm26709, Six4, Mnat1, Trmt5, Slc38a6, Snapc1, Gm11042, ENSMUSG00000113031, Sgpp1, Syne2, Mir5101, Plekhg3, Mir5135, Max, Fut8, ENSMUSG00000112150, Gphn,
Gm48226, Pigh, Gm17194, Vti1b, Zfyve26, ENSMUSG00000097729, Actn1, Exd2, Mir3067, Cox16, S2bpcox16, Synj2bp, Gm17191, ENSMUSG00000091947, Med6, ENSMUSG00000113303, Sipa1l1, Gm48242, Rgs6, Dpf3, Zfyve1, Psen1, Gm47666, Riox1, Gm26571,
Acot2, ENSMUSG00000113776, Mideas, Entpd5, Abcd4, Fcf1, Arel1, Ylpm1, Dlst, Eif2b2, Mir6938, Nek9, Tmed10, Gm47819, Tgfb3, Gm48008, Ift43, Gpatch2l, Esrrb, ENSMUSG00000088403, Gm48152, Gtf2a1, Gm8378, Rpl17-ps2, Flrt2,
Kcnk10, Spata7, Ptpn21, Eml5, Gm47109, Gm47139, Gm47196, Gm19951, Gm10432, Gpr68, Mir1190, Ccdc88c, Trip11, ENSMUSG00000093579, Gm37019, Mir1936, Otub2, Ddx24, Ifi27, Serpina3a, Gm49732, Dicer1, ENSMUSG00000088789, Mir3069, Tcl1,
Atg2b, Gskip, ENSMUSG00000060375, ENSMUSG00000113415, Setd3, Cyp46a1, ENSMUSG00000113396, Wars1, Wdr25, ENSMUSG00000097451, Gm3379, Gm47187, Ppp2r5c, Gm19605, Dync1h1, Gm35558, Wdr20, Zfp839, Exoc3l4, ENSMUSG00000097081, Mark3, 2810029C07Rik, Ckb, Coa8, Bag5,
Gm15996, Klc1, Ppp1r13b, 5033406O09Rik, Atp5mj, Rd3l, Inf2, Adss1, Zbtb42, ENSMUSG00000103898, Mir6940, Cdca4, Gpr132, ENSMUSG00000113830, Jag2, ENSMUSG00000102301, Ighv1-58, Zfp386, Ptprn2, Sp4, ENSMUSG00000113546, Net1, Akr1c13, Akr1e1, ENSMUSG00000094772,
Klf6, Wdr37, Gm48374, Gtpbp4, Larp4b, Gm47826, Zmynd11, Mtr, Actn2, Lgals8, Lyst, Gm47011, A530046M15Rik, ENSMUSG00000114057, Gm5628, Yae1d1, Gm48778, Stard3nl, Gm42683, Epdr1, Sfrp4, Trim27, Zscan12, H4c11, H4c12,
H1f5, Zfp184, Gm11280, H2bc12, H2ac12, ENSMUSG00000104608, H4c8, Gm11335, H3c7, H2bc8, H2ac8, ENSMUSG00000104771, H2bc7, H2ac7, ENSMUSG00000105924, H1f4, H2ac6, ENSMUSG00000104997, H4c3, H3c2, H4c2, ENSMUSG00000075029, Slc17a4, BC005537, 4932702P03Rik,
Prl8a1, Cdkal1, E2f3, Uqcrfs1, Dusp22, Exoc2, ENSMUSG00000056257, A530084C06Rik, Foxf2, 1700018A04Rik, ENSMUSG00000098266, Gmds, ENSMUSG00000113965, D930007J09Rik, Gm11382, Serpinb6b, Nqo2, Ripk1, Serpinb6a, Bphl, Tubb2b, Psmg4, Slc22a23, Gm6129, Gm47150,
1700011B04Rik, Gm48703, ENSMUSG00000114828, Rreb1, Snrnp48, Bmp6, Gm47509, ENSMUSG00000114491, Gm47061, Gcnt2, Gm48192, Nedd9, Gm48570, ENSMUSG00000092835, Tmem170b, Gfod1, Gm33195, Gm33489, A330076C08Rik, Dtnbp1, ENSMUSG00000089211, Gm47460, Atxn1, 5033430I15Rik, Nhlrc1,
Dek, ENSMUSG00000114681, 4930471G24Rik, ENSMUSG00000097375, Ptpdc1, Wnk2, Card19, Fgd3, S1pr3, Cks2, Secisbp2, Sema4d, Syk, Auh, Gm48623, ENSMUSG00000089341, Thoc3, 4833439L19Rik, Tspan17, Nsd1, Mxd3, Lman2, Prr7, Ddx41, ENSMUSG00000114633,
B4galt7, Caml, Gm47071, Macroh2a1, Gm17878, ENSMUSG00000110477, Smad5, ENSMUSG00000098614, ENSMUSG00000098732, ENSMUSG00000098328, Idnk, Gm48295, ENSMUSG00000021557, ENSMUSG00000114526, Naa35, Isca1, ENSMUSG00000089875, Gm48194, Gas1, Gm48488, ENSMUSG00000080346, ENSMUSG00000095895, ENSMUSG00000113257, Gm47585, Ercc6l2,
Zfp367, Gm47513, Ctsl, Cdk20, ENSMUSG00000113696, Zfp369, Zfp712, ENSMUSG00000114516, Gm28557, Zfp759, Zfp455, Zfp429, Zfp459, Zfp87, Gm26965, Zfp729b, Zfp729a, ENSMUSG00000114923, ENSMUSG00000044081, Zfp273, Krabd5, 4930525G20Rik, Ice1, ENSMUSG00000113909, Irx2,
ENSMUSG00000093587, Slc12a7, Tppp, Gm15912, Pdcd6, Lrrc14b, Gm47435, Erap1, Rhobtb3, Rfesd, Mctp1, Nr2f1os, 9330111N05Rik, Gm4211, Gm4813, Cetn3, ENSMUSG00000097793, ENSMUSG00000114372, Ccnh, Tmem167, Xrcc4, Rps23, Ssbp2, Zcchc9, Msh3,
Dhfr, Mtx3, Jmy, Arsb, Gm47210, Lhfpl2, Ap3b1, Gm9776, Wdr41, Poc5, ENSMUSG00000099053, Gm5086, Foxd1, Gm37425, Gm18134, Ptcd2, Mrps27, Serf1, ENSMUSG00000097022, Smn1, Naip2, Ocln, Ccdc125, Pik3r1, Erbin,
Gm47851, Adamts6, Rgs7bp, Htr1a, Dimt1, Gm31452, Zswim6, Elovl7, Pde4d, Gpbp1, Mier3, Setd9-ps, Gm15287, Ccno, Mcidas, Snx18, Arl15, Ndufs4, Mocs2, Parp8, Gm18945, Ptprg, Cep15, Gm49355, Atxn7,
Thoc7, Gm31517, Rpl15, Nkiras1, Ube2e1, Gm8584, Mrps16, Anxa7, Pofut4, Chchd1, ENSMUSG00000097577, Zswim8, Plau, Vcl, Ap3m1, Kat6b, Comtd1, A430057M04Rik, Lrmda, ENSMUSG00000098542, Gm49098, Gm56724, Polr3a, Gm32307, Mir3075,
Ppif, Arf4, ENSMUSG00000090861, Appl1, Ccdc66, Selenok, Actr8, Tkt, Rft1, Glt8d1, Spcs1, Pbrm1, Gnl3, Uqcc5, Capn7, Sh3bp5, Gm49252, Ankrd28, Ncoa4, Gm23946, Timm23, Parg, Gm48914, Ercc6, Gm49129,
Gm24998, Gpr15lg, Ghitm, Sh2d4b, Ptger2, Gm49364, Ero1a, Styx, ENSMUSG00000115275, Gm15601, Ddhd1, Mir5131, Gm15222, Bmp4, Gm48912, 4933425B07Rik, Gm49319, Cnih1, Gm48933, Cgrrf1, ENSMUSG00000061510, Gch1, Ktn1, ENSMUSG00000114991, Ap5m1,
Exoc5, Armh4, Parp2, Rpph1, Pip4p1, Gm49342, Pnp, Rnase2b, Ear-ps1, Arhgef40, Tmem253, Gm49256, Trdv4, Trdd2, Traj34, Traj33, Traj32, Traj30, Traj29, Traj28, Traj7, Mrpl52, Mmp14, Lrp10, ENSMUSG00000115767,
Haus4, Psmb5, Cdh24, Gm17606, Cebpe, Homez, Gm49130, Carmil3, Emc9, Irf9, Mdp1, Dhrs1, Nop9, Cbln3, Khnyn, Zmym5, 2410022M11Rik, Zmym2, Gja3, ENSMUSG00000089840, Xpo4, Lats2, Gm49361, Ska3, Mrpl57,
Micu2, ENSMUSG00000097303, Rcbtb1, Phf11d, Cab39l, Setdb2, Amer2, Gm27010, ENSMUSG00000102151, Defb30, Fdft1, Xkr6, Pinx1, Zfp395, Gm48449, Elp3, Clu, Ptk2b, Bnip3l, Ppp2r2a, Kctd9, Cdca2, Nefm, Pdlim2, Polr3d,
Mir320, Phyhip, Bmp1, Dmtn, Fndc3a, Gm49293, Rcbtb2, Itm2b, Med4, Sucla2, Esd, Lrch1, Slc25a30, Gtf2f2, Gm48954, Vwa8, Kbtbd7, Kbtbd6, Sugt1, Pcdh8, Bora, Mzt1, Klf5, Lmo7, Gm34589,
Fbxl3, Mycbp2, Rbm26, 9330188P03Rik, Gpc6, Tgds, Gpr180, Uggt2, Gm16835, ENSMUSG00000097903, Slc15a1, Gm9395, Ubac2, ENSMUSG00000102112, Pcca, Ggact, 4930594M22Rik, Nalcn, Gm49071, Ghr, Fbxo4, Prkaa1, Ttc33, ENSMUSG00000087532, Dab2,
Gdnf, Nup155, Lmbrd2, Skp2, Il7r, Amacr, Adamts12, Tars1, Npr3, Gm5144, Zfr, Myo10, Retreg1, Mir7212, Fbxl7, Dap, Cmbl, Gm49091, Mtdh, Vps13b, ENSMUSG00000115715, Gm49246, Pabpc1, ENSMUSG00000115834, Ywhaz,
Gm49282, Gm10384, Gm34529, Grhl2, Gm16136, Gm16137, Gm35019, Ubr5, Gm49312, ENSMUSG00000115009, Azin1, Gm49077, 2310043O21Rik, Atp6v1c1, Baalc, ENSMUSG00000115070, Rims2, Lrp12, ENSMUSG00000115230, Zfpm2, Rspo2, Eny2, Nudcd1, Utp23, Med30,
Taf2, Dscc1, Deptor, Gm9920, Mtbp, Mrpl13, ENSMUSG00000114969, Tbc1d31, Sack1a, Atad2, Fbxo32, Gm15943, ENSMUSG00000084485, Rnf139, Gm49356, Ndufb9, Tatdn1, Mtss1, Sqle, Trib1, Myc, Asap1, Adcy8, Efr3a, Tmem71,
Sla, Ccn4, Gm17035, Ndrg1, ENSMUSG00000091412, Zfat, Gm49457, Peg13, Trappc9, Ago2, ENSMUSG00000115693, Ptp4a3, Mroh5, Them6, Lynx1, Ly6m, Ly6e, Gm37042, Ly6a, Gsdmd, Gfus, ENSMUSG00000116120, ENSMUSG00000116475, Scx, Hsf1,
Bop1, Scrt1, Fbxl6, Slc52a2, Gm49413, Tonsl, Kifc2, Zftraf1, Ppp1r16a, C030006K11Rik, Commd5, Rpl8, Myh9, Txn2, Eif3d, ENSMUSG00000068226, Gm36738, Card10, Cdc42ep1, Lgals2, ENSMUSG00000097085, Lgals1, Nol12, Ankrd54, Maff,
Csnk1e, Kcnj4, Ddx17, Tomm22, Gtpbp1, Sun2, Gm16576, Dnal4, Nptxr, Cbx6, Npcd, Apobec3, Pdgfb, Tab1, Mief1, Grap2, Sgsm3, Mrtfa, 4930483J18Rik, 8430426J06Rik, Slc25a17, Xpnpep3, St13, Rbx1, Zc3h7b,
Gm49476, Tob2, Pmm1, Snu13, Septin3, Smdt1, Gm49435, Rrp7a, Cyb5r3, Gm49463, Mcat, Tspo, Pnpla3, Mir6392, Parvg, Rtl6, Prr5, Lncppara, Pkdrej, Gramd4, Cerk, Tbc1d22a, Brd1, Ttll8, 1810021B22Rik,
Trabd, Selenoo, Tubgcp6, Hdac10, Plxnb2, Dennd6b, Ppp6r2, Ncaph2, Lmf2, Chkb, ENSMUSG00000079242, Gm44502, Rabl2, Cpne8, Abcd2, ENSMUSG00000087965, Lrrk2, Prickle1, Pus7l, Irak4, Gm23129, Gm49173, 4833422M21Rik, Scaf11, Slc38a4,
Rpap3, Pfkm, Asb8, Kansl2, Ccnt1, ENSMUSG00000091050, Kmt2d, Gm49437, ENSMUSG00000116506, Prph, C1ql4, Spats2, ENSMUSG00000095635, Asic1, Smarcd1, Gm16537, Cox14, Cers5, Lima1, Gm49494, Larp4, ENSMUSG00000100084, Dip2b, Atf1, Tmt1a3,
Slc11a2, Gm5475, Csrnp2, Cela1, Slc4a8, Acvr1b, Tamalin, A330009N23Rik, Atg101, Gm49499, Gm35853, Krt80, Mir1941, ENSMUSG00000105682, Gm36026, Krt18, Eif4b, Tns2, Zfp740, Myg1, ENSMUSG00000052414, Atf7, Hoxc5, Hoxc4, D930007P13Rik,
Cbx5, Hnrnpa1, Copz1, Nckap1l, Zfp174, Gm20695, ENSMUSG00000005983, Ift38, ENSMUSG00000103481, Dnase1, ENSMUSG00000084790, Crebbp, Tfap4, Vasn, Dnaja3, Nmral1, Cdip1, Glyr1, Ubn1, Ppl, ENSMUSG00000087168, Eef2kmt, Mettl22, Grin2a, Emp2,
Socs1, Rmi2, Litaf, Snn, ENSMUSG00000076258, Mir1945, ENSMUSG00000115936, Ercc4, Mir6365, Bfar, Pphln1-ps1, Ntan1, ENSMUSG00000099314, ENSMUSG00000089207, Marf1, Mir484, Snai2, Mzt2, Gm18334, Top3b, Crkl, Lztr1, P2rx6, Lrrc74b, Smpd4,
Med15, Gm6048, Klhl22, ENSMUSG00000116777, AA914427, Gm49580, Prodh, 4933432I09Rik, ENSMUSG00000116772, Zdhhc8, Dgcr8, Tango2, ENSMUSG00000087556, Gp1bb, Septin5, Gm49601, Klhl24, Cyp2ab1, Dvl3, Gm16618, Ap2m1, Alg3, Eef1akmt4, Eef1ece2, Psmd2,
Eif4g1, Ephb3, Tmem41a, Senp2, Etv5, Gm15651, Snord2, Rfc4, ENSMUSG00000116733, Rtp2, P3h2, Il1rap, Gm32312, Ccdc50, Mb21d2, Atp13a4, Gm49636, 4632428C04Rik, ENSMUSG00000097621, Lrrc15, Atp13a3, Lsg1, Xxylt1, Acap2, Bdh1,
Gm15743, Gm46560, Dlg1, Ncbp2, Ncbp2as2, Senp5, Nrros, Pcyt1a, Zdhhc19, Tfrc, Tnk2, Fyttd1, Rubcn, Lmln, Snx4, Mylk, Pdia5, Slc49a4, Hspbap1, Wdr5b, Cox17, ENSMUSG00000095464, Adprh, ENSMUSG00000097576, Timmdc1,
Tmem39a, Arhgap31, B4galt4, Upk1b, Gm49739, Ccdc191, Qtrt2, Rmp64, Btla, Phldb2, Nectin3, Cip2a, Dzip3, Cd47, Mir6363, ENSMUSG00000022639, Cblb, Cep97, Zbtb11, ENSMUSG00000102101, Senp7, Tfg, Tomm70a, St3gal6, Cldnd1,
1700022E09Rik, Arl6, 4930547E14Rik, Nsun3, Samsn1, Gm37606, Gm49591, Gm49604, 4930478L05Rik, Ncam2, Gabpa, Atp5pf, ENSMUSG00000115469, App, Gm32624, Ltn1, Rwdd2b, Gm24891, Bach1, ENSMUSG00000116885, Gm49710, Cfap298, ENSMUSG00000116607, Synj1, Gm49614,
Olig1, Gm15966, Gm7856, ENSMUSG00000085337, Donson, Gm10785, Mrps6, Slc5a3, Gm49711, Gm29880, Gm29805, Setd4, ENSMUSG00000097768, Chaf1b, Gm49617, ENSMUSG00000116947, Gm49620, Pigp, Ttc3, Brwd1, ENSMUSG00000117289, Gm49953, Lca5l, Itgb2l, Bace2,
ENSMUSG00000088269, Fam3b, Prdm15, B230307C23Rik, ENSMUSG00000097874, ENSMUSG00000023795, ENSMUSG00000116838, Tmem242, 3300005D01Rik, Synj2, ENSMUSG00000116644, ENSMUSG00000023809, Pde10a, Airn, Igf2r, ENSMUSG00000089525, Gm16574, Pnldc1, Mrpl18, Tcp1, Smoc2, Dll1, Psmb1, Tbp, Prdm9,
Rgmb, Lix1, Has1, Fpr-rs5, Ppp2r1a, Gm49761, 9330136K24Rik, Zfp948, Zfp983, ENSMUSG00000117070, Zfp229, Zfp946, Zfp13, Mmp25, Cldn9, Gm53023, Paqr4, Flywch1, Gm16275, Prss32, Gm15947, Prss21, Gm50070, Atp6v0c, Rnps1,
D330041H03Rik, Eci1, Dnase1l2, Bricd5, Mlst8, Pkd1, Tsc2, Nthl1, Tbl3, Msrb1, Hs3st6, Mrps34, Eme2, Cramp1, Telo2, Cacna1h, Chtf18, Rpusd1, Msln, Ciao3, Haghl, Ccdc78, Antkmt, Stub1, Mcrip2,
Mettl26, Wfikkn1, Rab11fip3, Mrpl28, Axin1, Luc7l, Neurl1b, ENSMUSG00000118107, Bnip1, Zbtb9, Gm50253, Itpr3, Uqcc2, Gm53009, Smim29, ENSMUSG00000116884, Ilrun, Snrpc, Taf11, Anks1, Gm49802, Tcp11, Gm50238, Zfp523, ENSMUSG00000117171,
ENSMUSG00000002250, Tead3, Srpk1, Brpf3, Gm49864, Kctd20, ENSMUSG00000117080, ENSMUSG00000117007, BC004004, Pim1, Gm26885, Tmem217b, Cmtr1, Mdga1, ENSMUSG00000086534, Zfand3, Gm50019, Glo1, Abcg1, Slc37a1, ENSMUSG00000118295, Wdr4, Gm50103, Gm38099, U2af1,
Gm49999, Sik1, Gm50127, Brd4, Gm26549, Akap8l, Wiz, ENSMUSG00000084600, Cyp4f16, Zfp414, Hnrnpm, Marchf2, Rab11b, Ndufa7, Rps28, Cd320, Daxx, BC051226, Zbtb22, Rgl2, B3galt4, Rps18, Vps52, Hsd17b8, Gm20493,
H2-Eb1, Pbx2, Rnf5, Ppt2, Gm20460, Tnxb, Nelfe, Skic2, C2, Hspa1l, Hspa1a, Vwa7, Msh5, Mpig6b, Ly6g6c, Csnk2b, Gpank1, Aif1, Atp6v1g2, Nfkbil1, H2-D1, Cchcr1, Tcf19, Sfta2, Gtf2h4,
ENSMUSG00000093921, ENSMUSG00000092219, Ier3, Mdc1, Ppp1r18, ENSMUSG00000087443, ENSMUSG00000098716, Dhx16, 2310061I04Rik, Gm16279, Mir1894, ENSMUSG00000092368, 2410017I17Rik, Rpp21, Trim39, Trim26, Rnf39, 1700071M16Rik, ENSMUSG00000089849, Runx2, ENSMUSG00000073394, Cdc5l, B230354K17Rik, Spats1, Drc5,
Nfkbie, Slc35b2, Gm17080, Slc29a1, 1600014C23Rik, F630040K05Rik, Mad2l1bp, Gtpbp2, Lrrc73, ENSMUSG00000117269, Pex6, Pex39, Ubr2, AI661453, Cimip3, Taf8, Gm20517, Bysl, Med20, Frs3, Gm21981, Mdfi, Foxp4, Treml2, Rftn1,
Tbc1d5, Efhb, Kat2b, Ckb-ps2, Sult1c2-ps1, Gm5684, Adgre4, Zfp119a, Yju2, Gm16712, Plin4, Sema6b, Mydgf, Arrdc5, Ptprs, Znrf4, Safb2, Safb, Dus3l, Rfx2, Mllt1, Clpp, Alkbh7, Slc25a23, C3,
Vav1, Efna5, Man2a1, Gm18736, Rab31, Ppp4r1, Gm49871, Twsg1, Gm49925, Washc1, Rab12, Ptprm, Myl12a, Gm49909, Smchd1, Ndc80, Mettl4-ps1, Spdya, Wdr43, ENSMUSG00000117637, Ypel5, Galnt14, Memo1, Spast, Slc30a6,
Rasgrp3, Fam98a, Gm50029, Eif2ak2, Prkd3, Cyp1b1, Gm37555, Gm49985, Galm, Gemin6, Dhx57, Morn2, Sos1, Map4k3, ENSMUSG00000054957, Gm50042, Cox7a2l, Kcng3, ENSMUSG00000088193, Gm19696, ENSMUSG00000117393, Thada, Lrpprc, Ppm1b, 1110020A21Rik,
Slc3a1, Prepl, Camkmt, ENSMUSG00000098775, Prkce, Rhoq, ENSMUSG00000117361, ENSMUSG00000117414, Msh2, Kcnk12, Crem, Map3k8, 4833419F23Rik, Gm50096, Mtpap, Svil, Zeb1, ENSMUSG00000063087, ENSMUSG00000103138, ENSMUSG00000117359, Rab18, ENSMUSG00000117383, Fzd8, Ccny, Thoc1,
ENSMUSG00000094111, Snrpd1, Abhd3, 4930563E18Rik, Rbbp8, Gm50069, Cables1, ENSMUSG00000097440, Mir1901, Riok3, ENSMUSG00000089129, Impact, Gm50094, 4921533I20Rik, Dsg2, Rnf138, Nol4, Zfp397, Zfp24, Slc39a6, Elp2, Celf4, Ammecr1l, Polr2d, Gm26533,
Wdr33, Iws1, Proc, ENSMUSG00000097363, Map3k2, Nrep, Gm10549, Nme5, Fam53c, Kdm3b, Egr1, Gm50145, Slc23a1, Prob1, Ube2d2a, Cxxc5, Gm41693, Hbegf, Slc4a9, Cd14, Tmco6, Dnd1, Diaph1, Gnpda1, Spry4,
ENSMUSG00000118257, Fgf1, Arhgap26, Tcerg1, Ppp2r2b, Dpysl3, Myot, A930012L18Rik, Kcnn2, ENSMUSG00000118074, Trim36, ENSMUSG00000103616, ENSMUSG00000088804, Tmed7, Eif1a, Ap3s1, Atg12, Commd10, ENSMUSG00000117588, Dmxl1, Tnfaip8, Snx2, Prdm6, Zfp608, Gramd2b,
ENSMUSG00000118153, Gm19519, Chsy3, Slc6a7, Hmgxb3, Slc26a2, Ppargc1b, Csnk1a1, Pcyox1l, Afap1l1, Fbxo38, Spink10, Napg, Gm50171, Piezo2, Onecut2, Atp8b1, Nedd4l, Gm50175, Ccbe1, Gm15958, Gm50153, Gnal, Mppe1, Ptpn2,
Gm50215, Rab27b, Dynap, Poli, D730045A05Rik, Mbd1, Myo5b, ENSMUSG00000076229, ENSMUSG00000117754, 9030625G05Rik, Smad7, Gm20544, Katnal2, St8sia5, ENSMUSG00000073532, F830208F22Rik, Setbp1, Adnp2, ENSMUSG00000118244, Gm50209, Gm50211, ENSMUSG00000092973, Atp9b, Sall3, Gm27239,
Galr1, Mbp, Rpl21-ps8, Gm50347, Zfp236, Gm10524, ENSMUSG00000117888, Zfp516, Gm52988, Gm50419, ENSMUSG00000118225, Mrpl21, Ighmbp2, Cpt1a, Tesmin, Ppp6r3, Lrp5, Gm50374, Gm2141, Kmt5b, Unc93b1, Tbx10, Cdk2ap2, Aip, Tmem134,
Tbc1d10c, Ppp1ca, Gm50251, Gm50230, Gm30082, Pold4, Ssh3, Pcx, Lrfn4, Rbm4, Ccs, Ccdc87, Ctsf, B4gat1, Gm50388, Cd248, Tmem151a, Klc2, ENSMUSG00000117710, Eif1ad, Drap1, AI837181, Ccdc85b, Efemp2, Mus81,
ENSMUSG00000117966, Cfl1, Snx32, Rnaseh2c, Sipa1, Mir6987, Gm50315, Ehbp1l1, Gm16538, Fam89b, Scyl1, Malat1, ENSMUSG00000098865, ENSMUSG00000098543, ENSMUSG00000098974, ENSMUSG00000098986, ENSMUSG00000043488, Cdc42ep2, Syvn1, Tm7sf2, Snx15, Atg2a, Ehd1, Gm14963, Sf1,
ENSMUSG00000079467, Rps6ka4, Catsperz, Kcnk4, Gpr137, Bad, Plcb3, Nudt22, Trpt1, Macrod1, Gm54798, Otub1, Zfta, Mir6991, Rtn3, Atl3, Plaat3, Wdr74, Tmem223, Tmem179b, Polr2g, Asrgl1, ENSMUSG00000024658, Gm50324, Rab3il1,
Fads1, Fen1, Tmem258, Myrf, Dagla, Syt7, Slc15a3, ENSMUSG00000118027, Ms4a18, Ms4a7, Ms4a6d, Patl1, Fam111a, ENSMUSG00000086213, Zfp91, Lpxn, Gm44505, Or5b21, Or5b118, Psat1, Gna14, ENSMUSG00000118126, Gm50277, Gcnt1, Pcsk5,
Anxa1, ENSMUSG00000053279, ENSMUSG00000118047, Cemip2, Trpm3, Gm22506, C330002G04Rik, Klf9, Mamdc2, Ptar1, Fxn, Pip5k1b, ENSMUSG00000117979, Dmrt3, Dmrt2, 2610016A17Rik, Smarca2, Vldlr, Gm50113, Pum3, Ak3, Plgrkt, ENSMUSG00000114443, 9130016M20Rik, Asah2,
Minpp1, Gm54639, Atad1, Gm29946, ENSMUSG00000118302, Lipn, Ch25h, Lipa, Slc16a12, Gm22082, Kif20b, Pcgf5, Cpeb3, Kif11, Hhex, Gm38345, Exoc6, Myof, ENSMUSG00000069554, Cep55, Ffar4, Rbp4, Fra10ac1, Pdlim1, Gm50132,
Tll2, Tm9sf3, Lcor, Arhgap19, Rrp12, Pi4k2a, Zfyve27, Sfrp5, Golga7b, R3hcc1l, Loxl4, Pyroxd2, Hps1, Gm16244, Cnnm1, Gm47936, Gm50194, Slc25a28, BC037704, Dnmbp, Mir5114, Ndufb8, Mir6405, Sema4g, Mrpl43,
Twnk, ENSMUSG00000117848, Lbx1, Btrc, ENSMUSG00000114673, Kcnip2, Armh3, 4930505N22Rik, Hps6, Ldb1, Fbxl15, Cuedc2, 2310034G01Rik, Cnnm2, Taf5, Pdcd11, Atp5mk, Gm50339, Sh3pxd2a, Gm19557, Stn1, Slk, Gm26085, Sfr1, Cfap43,
Gsto1, Gsto2, Add3, 1700001K23Rik, Mxi1, Gm50393, Smc3, Gm50402, Rbm20, Pdcd4, Shoc2, Bbip1, Adra2a, Acsl5, Zdhhc6, Vti1a, Habp2, Dclre1a, Nhlrc2, Vwa2, 4930449E18Rik, Fhip2a, B230217O12Rik, Trub1, 6720468P15Rik,
Atrnl1, Gfra1, Eno4, Rab11fip2, ENSMUSG00000091378, ENSMUSG00000043623, Fam204a, Dennd10, Grk5, Zfp950, ENSMUSG00000117951, Nmt2, Dclre1c, Cdnf, Msantd7, Hspa14, Fam107b, Sephs1, ENSMUSG00000086670, Nudt5, Sec61a2, ENSMUSG00000085818, ENSMUSG00000087485, Gm28641, Gm23608,
ENSMUSG00000082871, Gm13293, Gm37975, Mindy3, Trdmt1, Hacd1, Stam, Stamos, Nebl, Mir7655, 4930426L09Rik, Pip4k2a, Etl4, Gm13375, Apbb1ip, ENSMUSG00000083373, Dph7, Nsmf, ENSMUSG00000092845, Gm53031, Gm13387, Nelfb, Stpg3, Cysrt1, Rnf208,
Dpp7, Uap1l1, Sapcd2, Entpd2, Abca2, C8g, Fbxw5, Traf2, Rabl6, Tmem141, Ubac1, Nacc2, ENSMUSG00000087595, Qsox2, Gm13563, Inpp5e, Sec16a, Notch1, Egfl7, Agpat2, Dipk1b, Rexo4, Wdr5, Gm25541, Gm13421,
ENSMUSG00000085766, Olfm1, ENSMUSG00000087196, Ralgds, Gtf3c5, Spaca9, ENSMUSG00000083115, Setx, Ntng2, 6530402F18Rik, Med27, Urm1, ENSMUSG00000039798, Zer1, Spout1, Nup188, Dolk, Gm14471, Sh3glb2, Miga2, Dolpp1, ENSMUSG00000085491, Tor1a, Fnbp1, Gpr107,
D330023K18Rik, Exosc2, Abl1, ENSMUSG00000050592, Ptges2, Slc25a25, Gm13412, Eeig1, Dpm2, Pip5kl1, ENSMUSG00000075405, St6galnac6, Fpgs, Niban2, Gm13523, Slc2a8, Garnl3, Zbtb34, Zbtb43, ENSMUSG00000086939, Mvb12b, Mapkap1, Gapvd1, Hspa5, Rabepk,
Fbxw2, Phf19, Gm13448, Stom, Ttll11, Morn5, Ndufa8, Pdcl, Lhx2, Nek6, ENSMUSG00000108210, ENSMUSG00000085201, Rpl35, Ppp6c, Zeb2os, Gm13470, Gm13481, Epc2, ENSMUSG00000085357, Mmadhc, Gm13483, Rnd3, 1700057H21Rik, Arl5a, A430018G15Rik,
ENSMUSG00000025201, Rprm, Gm13531, Acvr1, Upp2, Marchf7, ENSMUSG00000086578, Rbms1, Tank, Psmd14, Gm13564, Gca, Kcnh7, Csrnp3, Galnt3, Ttc21b, Bbs5, Ppig, Phospho2, Cfap210, Ssb, Mettl5, ENSMUSG00000085735, Ubr3, ENSMUSG00000047965,
Tlk1, Dcaf17, Mettl8, Itga6, Pdk1, Cdca7, Sp3os, Sp3, ENSMUSG00000086546, Wipf1, Chrna1os, Hoxd10, Gm28230, Hoxd4, Nfe2l2, E030042O20Rik, Ift70a1, Pde11a, Cwc22, Ube2e3, Itga4, Dnajc10, Dusp19, Gm13686, Calcrl,
Ctnnd1, Clp1, Slc43a1, Ssrp1, P2rx3, Cnot12, ENSMUSG00000082028, Or4c102, Ptprj, Fnbp4, Kbtbd4, Ndufs3, Slc39a13, Ddb2, Ckap5, Ambra1, Phf21a, Pex16, ENSMUSG00000085261, Trp53i11, Tspan18, Accs, Alkbh3, Hsd17b12, Mir129-2,
Mir129b, ENSMUSG00000075020, Api5, Gm13905, Trim44, Fjx1, Pamr1, Slc1a2, Gm13872, Ehf, Gm13996, ENSMUSG00000083495, D430041D05Rik, Cstf3, Elp4, Immp1l, Mpped2, Lin7c, Platr8, Lgr4, Ccdc34, Fmn1, ENSMUSG00000085448, Zfp770, Mir1951
